STAT2 (signal transducer and activator of transcription 2)
Homo sapiens, ChEA3 tissue library, fibroblast

Content: genes co-expressed with the factor in samples of this tissue

Co-expressed genes (300):
CTTN, FNIP1, TAPBP, DPYSL2, RAP2B, CSNK1A1, CHP1, EEF1GP1, IFITM2, IFITM3, RP11-288E14.2, RPS16P9, TBL1XR1, RUNX1T1, CNP, PPP1CB, ARID5B, BICC1, RP11-9D8.1, SFTPB, PRXL2C, LYL1, ZDHHC8BP, FTL, JAK3,
ANKRD10, STOM, EEF1A1P2, FKBP9, ORAI3, RP11-111F16.2, FOS, AC018738.2, FAM114A1, RP11-466F5.6, SEC22B, FTLP5, CAGE1, BNIP3L, LUM, MARCKS, RBMS3, PARP9, FYCO1, IFITM1, EIF2S3, SPCS2P4, AC079834.1, RP11-64K7.1, FTLP2,
CASP1, PTEN, EEF1A1P25, GGT6, ERO1A, PSG10P, CIROZ, SAR1A, EEF1A1P36, URGCP-MRPS24, SMPD4P1, TBX15, SGCE, HSPB3, PXK, FKBP1C, RP11-234B24.6, RSPH10B2, RP11-85G20.2, TOB1, CFAP97D1, RSPH10B, BDH2, PTPN7, HBP1,
C6orf62, RP11-903H12.5, SEC31A, EEF1A1P8, N4BP2L2, TLK1, IFI16, RP11-371A22.1, HSP90AA6P, STRN3, NBPF17P, RP11-362F19.2, SLC47A2, NR1I3, CLEC4C, EEF1A1P34, PDXDC2P, PKIG, TRA2A, MKRN9P, MRPS36P1, DMBT1L1, CAPZA1, CYP51A1, TRPV3,
RPL7P61, SLC23A3, DCUN1D4, AC007325.1, RNASE4, PARP14, AC067945.3, TWSG1, RPL3P8, IARS2P1, RPL21P127, GAPDHP74, BOLL, ATOSA, LILRB5, IAH1, RPL3P12, PLA2R1, PRSS40A, PCMTD2, CD300LG, RP11-247I13.3, AGXT, DNAJC3, MIER1,
PDCD4, R3HDM2, PIP4K2A, SLC25A5P1, AC006386.1, AC012005.1, UBE2L6, OSR2, DTX3L, UTY, CTD-2158P22.1, SLC48A1, PTPN13, FUT6, TXLNA, RPL7P33, C1orf198, TBC1D24, PCDHGA8, GLRXP3, HYAL4, NOS2P3, GCNT4, RPL7P56, ANXA2P1,
ZNF662, ENPP2, B2M, RPSAP53, MDS2, TSPYL1, FOXL2NB, ATP1B4, RPL3P9, RP11-74M13.4, RPL36AP15, NBPF14, ADH5, APOL2, RPL3P5, WSB1, CYP4V2, TMEM263, ARMC9, EGR1, FAM171B, RP11-62E14.2, RP11-778D9.4, ZC3H11B, RPL7P12,
SEC14L4, XAF1, RPL5P8, YPEL5, MOB1A, CDC42P3, RPS18P13, RPL21P129, C6orf163, RPL21P7, SLC30A2, C1RL, TOR1AIP2, TMIGD2, CYP2B7P, LRTM1, RP11-169K16.8, SCPEP1, GAPDHP71, CRISPLD2, CACUL1, OTUD6A, SNX5P1, IRF9, CTD-2301A4.3,
NLRP12, DGKB, FAP, GAPDHP2, REV3L, RP11-439L8.2, CTD-2313J17.3, C1S, TASL, NPFFR2, SDR42E1, RP11-407P2.1, UBR2, RPL3P10, GLTP, CTD-2547L16.3, SLC39A9, LILRA2, IYD, EEF1A1P26, RPL3P6, PINLYP, NBPF2P, SLC22A11, PBOV1,
TMC8, PSME2P2, ATP6V0D2, FPR1, ZFP36L2, AC156455.2, RWDD2B, BTBD19, GLT8D2, NACA3P, CRTAM, COLGALT1, RP11-615I16.1, RNF223, CLEC7A, KCNC2, RPL7P50, WBP2NL, MASP1, DNAJC22, SLC16A4, ABCA5, TRPV1, GPNMB, PLA2G2D,
HADHB, LDHBP2, NBR2, TCERG1L, GAPDHP64, TSC1, UBE4A, RP11-278L15.6, RP11-57G10.1, GRM7, MAST3, IRF2BP2, NAMPTP1, STK32A, RP5-988G15.1, ACER1, EIF3EP2, HECA, TTC39C, RP11-345P4.6, EPS15P1, RPS4Y1, FTLP14, ZNF846, ZNF516,
CFAP107, EEF1A1P28, FGF22, PHYHD1, CCDC158, PLSCR1, RPS3AP47, DHRS9, RP11-78H18.2, HERPUD1, RP11-229M1.2, FMO5, ARNT, LCLAT1, NUDT3, TMEM35B, HPSE, ATRX, MEIS1, OR4A14P, RP11-809N15.3, CREBRF, APOC1P1, P2RX7, AC104634.3
